# GO0001893 maternal placenta development

Organism: Rattus norvegicus
Source: miEAA, miRWalk GO mature

microRNAs (2):
- rno-miR-27a-3p
- rno-miR-27b-3p
